Organism: Homo sapiens
Source: Enrichr library Rummagene transcription factors
Set type: gene sets mined from supplementary tables of open-access papers
Resource: https://rummagene.com/

Genes (26):
ACSL4, FABP7, CYP3A5, FABP5P3, CPT1A, JUN, FABP5, ACOX2, LIPC, ALDH1A1, ALAS1, ACSL6, ALDH9A1, ABCG8, ABCB9, PPARGC1A, IL1RAP, ACSBG2, ABCG5, SLC27A1, PAPSS2, ALDH18A1, MGST3, ACSL1, CYP3A43,
SULT1B1

Set: PMC6151027-12864 2018 5080 MOESM7 ESM.xlsx-LPS-IL1 Mediat Inhibit RXR Func-Symbol IRF6
Study: PMC6151027
